Set: Hepatoblasts in Liver
Species: Homo sapiens
Database: Enrichr library Descartes Cell Types and Tissue 2021
Set type: marker genes of a cell type
Resource: https://descartes.brotmanbaty.org/bbi/human-gene-expression-during-development/

Genes (469):
A1BG, A1CF, AADAC, ABCC2, ABCC6, ABCC6P1, ABCG5, ABCG8, ACADSB, ACE2, ACMSD, ACOT12, ACOX2, ACSL4, ACSM2A, ACSM2B, ADH1A, ADH4, ADH6, ADM2, ADORA2A-AS1, AFM, AFP, AGMAT, AGMO,
AGT, AGXT, AGXT2, AHSG, AK4, AKR1C2, AKR1C3, AKR1D1, ALB, ALDH1A1, ALDH1L1, ALDH1L1-AS1, ALDH1L1-AS2, ALDH4A1, ALDH6A1, ALDH8A1, ALDOB, ALDOC, AMBP, AMDHD1, AMN, ANG, ANGPTL3, ANKS4B, ANPEP,
ANXA13, AOC4P, APOA1, APOA2, APOA4, APOA5, APOB, APOC1, APOC2, APOC3, APOC4, APOE, APOF, APOH, APOM, ARG1, ARSL, ART5, ASAH2B, ASGR1, ASGR2, ASPDH, ASS1, ATF5, AZGP1,
BAAT, BBOX1, BDH1, BHMT, BHMT2, C1orf115, C1orf210, C2orf72, C4BPA, C4BPB, C5, C6, C8A, C8B, CA5A, CACNA1D, CAMK2N1, CAMSAP3, CAPN12, CASC17, CCAT1, CCDC198, CCT8P1, CDHR3, CDHR5,
CDO1, CDR1, CFB, CFHR1, CFHR3, CFHR4, CHAD, CHDH, CLDN14, CNGA1, COL2A1, CP, CPB2, CPN1, CPN2, CPS1, CREB3L3, CRYZ, CTNND2, CYP19A1, CYP2J2, CYP3A43, CYP3A5, CYP3A7, CYP4A11,
CYP4F2, CYP4F3, DBI, DCDC2, DDC, DGAT2, DHCR7, DIO1, DPYS, DQX1, DUSP9, EFHD1, EHHADH, EIF2S2P2, ELOVL2, ENPP1, ENPP7, EPB41L4B, EPO, ERBB3, ERRFI1, ETV4, F10, F11, F12,
F13B, F2, F7, F9, FABP1, FADS6, FAM151A, FAM153B, FAM9A, FBP1, FETUB, FFAR4, FGA, FGB, FGFR3, FGFR4, FGG, FGL1, FMO3, FMO5, FN1, FOLH1B, FOXA1, FOXA2, FOXN4,
FOXP2, FST, FTCD, FXYD2, FYTTD1P1, G6PC1, GAS2, GBA3, GC, GCGR, GGCX, GJB1, GJB2, GLDC, GLS2, GLT1D1, GLTPD2, GLUD1, GLYAT, GLYATL1, GPAM, GPC3, GPC5, GPC5-IT1, GPT,
GREB1, GSTA2, GYS2, H19, HABP2, HAL, HAMP, HAO1, HGD, HGFAC, HJV, HKDC1, HMGCS1, HMGCS2, HNF1A, HNF1A-AS1, HNF1B, HNF4A, HNF4G, HOGA1, HPN, HPN-AS1, HPR, HPX, HRG,
HSD17B2, IGFBP1, IGSF1, IGSF23, IL17RB, ITIH1, ITIH2, ITIH3, IYD, KCNU1, KIF12, KIF6, KLB, KLF15, KLKB1, KNG1, KRT222, KRT6C, LAD1, LBP, LDHD, LINC00261, LINC00470, LINC00482, LINC00574,
LINC00616, LINC00870, LINC00907, LINC00939, LIPC, LIPG, LPA, LRRC31, LRRC9, MAB21L4, MAOA, MAOB, MARVELD3, MAT1A, MBL2, MEP1A, MGST1, MIA2, MLIP, MLXIPL, MOGAT1, MOGAT2, MOGAT3, MROH9, MRPL23-AS1,
MSI1, MSMO1, MST1L, MST1P2, MT1E, MT1F, MT1G, MT1H, MT1HL1, MT1M, MT1X, MT2A, MTTP, MUC3A, MUSTN1, MYH14, MYORG, NGEF, NKX2-8, NPC1L1, NPSR1-AS1, NR0B2, NR1I3, NUGGC, OGFR-AS1,
ONECUT1, ONECUT2, P2RX3, PAH, PALM3, PALMD, PBLD, PCAT2, PCK1, PCSK9, PDCD1, PDZK1, PEBP1, PECR, PEG10, PERP, PHYH, PHYHIPL, PIK3C2G, PKHD1, PLA1A, PLA2G12B, PLCXD2, PLEKHG6, PLG,
PLGLA, PLPPR1, PNPLA3, POU6F2-AS1, PPARGC1A, PPP1R1C, PPP2R2B, PRAP1, PROC, PRODH2, PROX1, PROX1-AS1, PROZ, PRSS46P, PSAT1, PTP4A1, QRSL1P1, RAB26, RBP4, REEP6, RGN, RHBG, RIDA, RN7SL359P, RN7SL583P,
RN7SL674P, RNA5SP163, RNASE4, RNF128, RNU1-1, RNU4ATAC3P, RNU6-117P, RPL23AP6, SAA4, SALL1, SC5D, SCD, SDC1, SEMA4G, SERPINA1, SERPINA10, SERPINA11, SERPINA3, SERPINA4, SERPINA5, SERPINA6, SERPINA7, SERPINC1, SERPIND1, SERPINF1,
SERPINF2, SGIP1, SGK2, SHANK2, SHH, SLC13A5, SLC15A1, SLC16A11, SLC16A12, SLC17A1, SLC17A2, SLC17A3, SLC17A4, SLC19A3, SLC22A10, SLC22A24, SLC22A25, SLC22A3, SLC22A7, SLC22A9, SLC25A18, SLC25A47, SLC26A1, SLC29A4, SLC2A2,
SLC2A9, SLC34A1, SLC38A11, SLC38A3, SLC38A4, SLC39A14, SLC39A5, SLC47A1, SLC5A11, SLC6A1, SLC6A11, SLC6A12, SLC7A2, SLCO1A2, SLCO1B1, SLCO1B3, SMLR1, SMOC1, SNAP25-AS1, SNORC, SNOU13, SOAT2, SOWAHA, SPP2, SPTLC3,
STEAP2, STEAP2-AS1, SUGCT, SULT1C2, SULT1E1, SYNE4, TAFA4, TAT, TCEA3, TDO2, TENM1, TF, THRB, THRB-IT1, TJP3, TM4SF4, TM7SF2, TMEM139, TMEM54, TMEM82, TMPRSS6, TOX3, TRIM55, TRPC5, TTC36,
TTC6, TTPA, TTR, U3, UGT2A3, UGT2B10, UGT2B15, UGT2B4, UGT2B7, UROC1, VIL1, VMA12, VSNL1, VTN, WDR72, XDH, XPNPEP2, Y RNA, ZFHX4-AS1
